# Regulation of Leukocyte Migration (GO:0002685)

Organism: Homo sapiens
Source: Enrichr library GO Biological Process 2026
Set type: genes annotated to a Gene Ontology biological process
Resource: http://www.geneontology.org/

Genes (15):
HMOX1, MIA3, BST1, ANXA1, ADTRP, RAC2, TNFRSF18, RAC3, VEGFA, HOXA7, RAC1, TNFSF18, NCKAP1L, MADCAM1, ZP3
